Organism: Homo sapiens
Source: Harmonizome dataset HMDB Metabolites of Enzymes
Set type: metabolite
Association: protein-metabolite associations by manual literature curation
Measurement: association by literature curation

Genes (34):
APOA1, APOA4, APOA5, APOB, APOC3, APOE, CD36, CEL, CES1, CETP, CPT1A, CPT1B, CPT2, DGAT1, DGAT2, LIPA, LIPC, LIPE, LIPF, LIPG, LPL, MGLL, MOGAT1, MOGAT2, MOGAT3,
MTTP, P4HB, PLB1, PNLIP, PNLIPRP1, PNLIPRP2, PNPLA3, PNPLA4, SLC27A1

Gene list: TG(24:1(15Z)/20:4(5Z,8Z,11Z,14Z)/18:2(9Z,12Z))
Link: http://www.hmdb.ca/metabolites/HMDB52222
